# aerobic respiration

Organism: Candida parapsilosis CDC317
Source: Gene Ontology annotations
Aspect: biological process
Evidence codes: IEA electronic annotation

The enzymatic release of energy from inorganic and organic compounds (especially carbohydrates and fats) which requires oxygen as the terminal electron acceptor.

Genes annotated directly (1):
- cox1 (cytochrome oxidase subunit 1;hypothetical protein): acts upstream of or within, IEA

Further genes annotated to more specific terms (32):
- IDH1 (isocitrate dehydrogenase (NAD(+)))
- COX13 (cytochrome c oxidase subunit VIa)
- cox2 (cytochrome oxidase subunit 2)
- CPAR2_800990 (uncharacterized protein)
- CDC19 (pyruvate kinase)
- SDH12 (Sdh12p)
- ATP2 (F1F0 ATP synthase subunit beta)
- CPAR2_212780 (gluconokinase)
- CPAR2_200690 (uncharacterized protein)
- nad4L (NADH dehydrogenase subunit 4L)
- FUM12 (Fum12p)
- CPAR2_600310 (uncharacterized protein)
- CIT1 (citrate (Si)-synthase)
- CPAR2_210360 (succinate dehydrogenase cytochrome b subunit SDH3)
- CPAR2_210500 (uncharacterized protein)
- CPAR2_600370 (cytochrome c oxidase subunit VIb)
- MDH1 (malate dehydrogenase)
- CYC1 (cytochrome c)
- GPM2 (Gpm2p)
- LEU4 (2-isopropylmalate synthase)
- KGD1 (alpha-ketoglutarate dehydrogenase)
- cox3 (cytochrome oxidase subunit 3)
- nad4 (NADH dehydrogenase subunit 4)
- TPI1 (triose-phosphate isomerase)
- GND1 (phosphogluconate dehydrogenase (decarboxylating))
- CPAR2_207000 (uncharacterized protein)
- SDH1 (succinate dehydrogenase flavoprotein subunit)
- nad5 (NADH dehydrogenase subunit 5)
- IDH2 (isocitrate dehydrogenase (NAD(+)))
- CPAR2_703920 (uncharacterized protein)
- KGD2 (alpha-ketoglutarate dehydrogenase)
- LSC2 (succinate--CoA ligase (GDP-forming) subunit beta)

Identifier: GO:0009060
Parent terms: is a cellular respiration
Child terms with annotated genes: glycolytic process (6); tricarboxylic acid cycle (12); oxidative phosphorylation (15); aerobic electron transport chain (9)
